Gene set: FOSL1_HCT116_hg19_2
Species: Homo sapiens
Database: Harmonizome dataset ENCODE Transcription Factor Binding Site Profiles
Set type: transcription factor binding site profile
Association: gene-transcription factor binding site profile associations by binding of transcription factor near transcription start site of gene in cell line
Measurement: transcription factor DNA-binding by ChIP-seq

Genes (484):
ABCA12, ABCA15P, ABCG1, ABLIM1, ACMSD, ADGRA2, ADGRF2P, ADIPOR1, ADORA3, AEN, AFF1, AHNAK2, ALDH3A2, AMOTL1, ANKRD1, ANKRD22, ANO4, ANXA1, ANXA11, ANXA3, AP2B1, ARAP2, ARID5B, ARL14, ARMH3,
ASAP1, ASB5, ASB9, ASPN, ASPNAT, ATF3, ATF6, ATG9B, ATP8B3, ATP9A, ATR, ATXN1, ATXN7L2, BBC3, BCAR1, BCL2L15, BCL9, BFSP1, BLTP3B, BMAL2, C10orf95, C11orf68, C1orf226, C4orf51, CA3,
CABLES2, CACNB4, CALB2, CAMSAP1, CAP2, CAPG, CAPN2, CARD16, CASKIN2, CAV1, CAVIN3, CCDC121, CCDC159, CCDC70, CD109, CENATAC, CHI3L2, CHRM4, CHRNA9, CHST11, CLDN16, CLDN7, CLK4, CLRN1, CLRN1-AS1,
CLU, CNGB3, CNTN1, COG5, COL5A3, COL7A1, COTL1, CPA4, CREG2, CRLF2, CTNNA1, CTNNAL1, CTTN, CTTNBP2NL, CXCL8, CYP3A5, DAPK3, DAPP1, DDB2, DDIT4, DDX60L, DEFB134, DEFB135, DENND1B, DENND4A,
DHX32, DIRC1, DKFZP434J0226, DMPK, DNAJB1, DNAJB4, DNAJC5B, DOCK7, DRAP1, DRAXIN, DSC2, DST, DUS4L, EFCAB11, EFNA1, EIF4E, ELF1, EMP1, EMP3, EPCAM, ERCC1, ERRFI1, F3, FAAH2, FAM184A,
FAM86DP, FAP, FCRLB, FER1L4, FGF9, FKBP10, FLACC1, FLJ42351, FOSL2, FXYD2, GADD45A, GARIN2, GBP2, GBP3, GDPD4, GIMAP5, GJB3, GLIPR1L2, GPAT3, GPN1, GPR39, GPR87, GPX4, GRIK4, GRSF1,
GSDMC, GTF2IRD1, GTF3A, H1-2, H1-4, H2BC20P, H2BC5, H4C3, HASPIN, HCFC1R1, HRH1, HSD3BP4, HSPB8, HTR7, ID1, IFRD1, IGFN1, IL1RAPL1, IL20RB, IL31RA, IL4, IL6R, IPPK, IQCF1, IQCN,
ISG20, ITGA2, ITIH4, JCAD, KCNJ18, KCTD20, KDM5C, KDSR, KHDC1L, KLHL40, KLHL41, KLKP1, KLRC3, KPNA7, KRT18, KRT5, KRT8, KRT80, KRTAP2-4, KRTAP21-3, KRTAP4-9, LAMB3, LAMC1, LAMC2, LEKR1,
LINC00114, LINC00184, LINC00242, LINC00460, LINC00862, LINC01011, LINC01546, LINC01555, LINC01559, LINC02167, LINC03042, LIPG, LMNA, LOC100499194, LOC100505782, LOC100505795, LOC100506746, LOC100506801, LOC554223, LOC648987, LOC728084, LOC728175, LOXL1, LRRC32, LSMEM1,
LTBP3, LY6K, LYPD1, MAB21L4, MACC1, MAD2L2, MAGEB2, MAL2, MALT1, MANSC4, MAOB, MARCHF4, MAST2, MBNL1, MCC, MCOLN1, MEIOB, MELTF, MFSD12, MGST3, MIAT, MICALL2, MIR100, MIR1208, MIR1288,
MIR1293, MIR21, MIR2277, MIR30A, MIR30B, MIR3148, MIR3165, MIR3193, MIR3198-2, MIR3926-1, MIR3926-2, MIR3973, MIR4276, MIR4282, MIR4439, MIR4462, MIR4468, MIR4472-2, MIR4503, MIR4505, MIR4645, MIR4653, MIR4713, MIR4729, MIR4756,
MIR4774, MIR4799, MIR548AD, MIR549A, MIR561, MIR569, MIR583, MIR591, MIR676, MIR936, MIRLET7A2, MMP1, MMP10, MMP19, MPV17, MSANTD3, MSMO1, MT1E, MT2A, MTMR2, MYO6, NCEH1, NCKAP1, NEK6, NEURL1,
NIBAN2, NOCT, NOS3, NPTN, NR1D1, OCIAD2, OR7G3, P2RY13, P3H4, PADI3, PAM, PARP4, PCNX2, PCSK5, PCYT2, PDCD1LG2, PDLIM2, PDZD9, PHLDA2, PI16, PIP5K1P1, PITHD1, PLA2G2E, PLA2G4D, PLCE1,
PLEKHA2, PLEKHG4, PLIN3, PLK2, PLS3, PNPLA8, POFUT3, POLD4, PPBPP2, PPIL6, PPP1R9B, PPP2R5B, PPP3CA-DT, PRAG1, PRDM4, PRECSIT, PRNP, PRPH2, PSME4, PTPRH, PTPRN, PXK, PXT1, RAB24, RAD18,
RANBP6, RBMS2, RBP1, RCN1, RESF1, RHBDF1, RHCG, RHOQ, RIN2, RNF217, RNF39, RNF43, RNFT2, RP1L1, RTN4, RUNX1, S100A10, S100A2, SAT1, SBK3, SCARNA27, SCEL, SCN4A, SCOC, SERINC5,
SERPINA3, SERPINB8, SH3BP5, SH3D19, SH3RF2, SHC3, SHC4, SHTN1, SIRPB2, SLC20A1, SLC26A4, SLC35D2, SLC35G2, SLC51B, SLC67A1, SLC7A2, SLFN12, SMPD2, SNORA14A, SNORD114-17, SNORD114-18, SNORD114-19, SNORD114-20, SNORD114-21, SNORD114-22,
SNORD114-23, SNORD114-24, SNORD114-26, SNORD114-27, SNORD114-28, SNORD114-29, SNORD114-30, SNORD114-31, SP140L, SPATA12, SPINK13, SPMIP3, SPRING1, SPRR1A, SRI, SRPX2, SSBP3, ST3GAL4, ST6GALNAC4, ST7-AS2, STX1A, SYTL3, TACC2, TAFAZZIN, TANK,
TBC1D15, TBCA, TCEA1, TCN1, TDP1, TES, TFPI, TGIF1, THOC6, TLN2, TLR6, TM4SF19, TM4SF19-DYNLT2B, TM4SF4, TMEM132A, TMEM14A, TMEM205, TMEM221, TMEM245, TMPRSS11D, TNC, TNFSF18, TOR1AIP2, TPM2, TRIM25,
TRIM5, TRPC4AP, TSEN54, TSPAN5, TTC9B, TUBA1C, TUBG2, UBE2D1, UFL1, UPP1, USP12, UTS2B, VAMP5, VIM, VNN1, VOPP1, VSIR, VTRNA1-1, VTRNA1-2, VWA5A, WASH2P, XK, XKRX, YAP1, ZBED2,
ZCCHC2, ZFP64, ZKSCAN1, ZNF620, ZNF623, ZNF646, ZNF668, ZNF702P, ZNF827
